Organism: Rattus norvegicus
Source: miEAA, miRWalk GO mature

microRNAs (3):
rno-let-7a-5p, rno-miR-145-5p, rno-miR-18a-5p

microRNA set: GO0006309 apoptotic dna fragmentation
